# Dscam1

Organism: Drosophila melanogaster
Source: FlyEnrichr library GO Biological Process 2018
Set type: genes annotated to a Gene Ontology biological process

Genes (100):
ago, Alk, beat-IIa, beat-IIb, beat-IIIc, beta-Spec, bif, bon, Br140, CadN, Cam, caps, capt, Cdc42, CdGAPr, Cdk5, Cdk8, CG6867, cher, ckn, conv, Cyfip, DAAM, Dab, dac,
Dad, daw, Dbx, dnt, dpr11, drl, dsh, dysc, erm, eve, FER, Fmr1, fra, fz2, gcm, gogo, Gyc76C, hep, Hr51, if, InR, jbug, jing, kermit, Klp64D,
ko, Kr, Lar, Lim3, Liprin-alpha, Lsp2, Med, mew, Mmp2, Mp, msn, mud, nerfin-1, Nf-YC, Nrg, Nrk, Nrt, NT1, nvy, otk, peb, Pka-R2, pros, psidin, Ptp61F,
Ptp99A, put, Rich, sad, SelR, Sema2a, Sema2b, sens, side, sli, smo, spen, spz, Src42A, tap, tok, Toll-7, trn, trx, Vav, vvl, wgn, Wnt4, Wnt5, zfh1
